mandibular process epithelium
Mus musculus, Alliance of Genome Resources curated wild-type expression

Identifier: EMAPA:38262
Parent terms: is a oral region epithelium; part of mandibular process
Aspect: anatomical structure

Genes expressed here (44):
- Barx2 (BarH-like homeobox 2): (TS20, RNA in situ) PMID:35831953
- Bmp4 (bone morphogenetic protein 4): (TS20, RNA in situ) PMID:35831953
- Ccn4 (cellular communication network factor 4): (TS20, RNA in situ) PMID:35831953
- Cntn2 (contactin 2): (TS20, RNA in situ) PMID:35831953
- Col12a1 (collagen, type XII, alpha 1): (TS20, RNA in situ) PMID:35831953
- Col14a1 (collagen, type XIV, alpha 1): (TS20, RNA in situ) PMID:35831953
- Cpm (carboxypeptidase M): (TS20, RNA in situ) PMID:35831953
- Cxcl14 (C-X-C motif chemokine ligand 14): (TS20, RNA in situ) PMID:35831953
- Dmrt2 (doublesex and mab-3 related transcription factor 2): (TS20, RNA in situ) PMID:35831953
- Fndc1 (fibronectin type III domain containing 1): (TS20, RNA in situ) PMID:35831953
- Foxc1 (forkhead box C1): (TS20, RNA in situ) PMID:35831953
- Gjb2 (gap junction protein, beta 2): (TS20, RNA in situ) PMID:35831953
- Gjb6 (gap junction protein, beta 6): (TS20, RNA in situ) PMID:35831953
- Gria2 (glutamate receptor, ionotropic, AMPA2 (alpha 2)): (TS20, RNA in situ) PMID:35831953
- Irx1 (Iroquois homeobox 1): (TS20, RNA in situ) PMID:35831953
- Irx2 (Iroquois homeobox 2): (TS20, RNA in situ) PMID:35831953
- Isl1 (ISL1 transcription factor, LIM/homeodomain): (TS20, RNA in situ) PMID:35831953
- Kcnh7 (potassium voltage-gated channel, subfamily H (eag-related), member 7): (TS20, RNA in situ) PMID:35831953
- Kcnj2 (potassium inwardly-rectifying channel, subfamily J, member 2): (TS20, RNA in situ) PMID:35831953
- Kitl (kit ligand): (TS20, RNA in situ) PMID:35831953
- Krt15 (keratin 15): (TS20, RNA in situ) PMID:35831953
- Lgals7 (lectin, galactose binding, soluble 7): (TS20, RNA in situ) PMID:35831953
- Lgr6 (leucine-rich repeat-containing G protein-coupled receptor 6): (TS20, RNA in situ) PMID:35831953
- Lmo1 (LIM domain only 1): (TS20, RNA in situ) PMID:35831953
- Marveld2 (MARVEL (membrane-associating) domain containing 2): (TS20, RNA in situ) PMID:35831953
- Meis1 (Meis homeobox 1): (TS20, RNA in situ) PMID:35831953
- Nebl (nebulette): (TS20, RNA in situ) PMID:35831953
- Npr3 (natriuretic peptide receptor 3): (TS20, RNA in situ) PMID:35831953
- Ntn1 (netrin 1): (TS20, RNA in situ) PMID:35831953
- Pax9 (paired box 9): (TS20, RNA in situ) PMID:35831953
- Pcdh9 (protocadherin 9): (TS20, RNA in situ) PMID:35831953
- Pcp4l1 (Purkinje cell protein 4-like 1): (TS20, RNA in situ) PMID:35831953
- Pitx2 (paired-like homeodomain transcription factor 2): (TS20, RNA in situ) PMID:35831953
- Pkp1 (plakophilin 1): (TS20, RNA in situ) PMID:35831953
- Ppl (periplakin): (TS20, RNA in situ) PMID:35831953
- Robo2 (roundabout guidance receptor 2): (TS20, RNA in situ) PMID:35831953
- Rprm (reprimo, TP53 dependent G2 arrest mediator candidate): (TS20, RNA in situ) PMID:35831953
- Rtl3 (retrotransposon Gag like 3): (TS20, RNA in situ) PMID:35831953
- Rxfp1 (relaxin/insulin-like family peptide receptor 1): (TS20, RNA in situ) PMID:35831953
- Skap2 (src family associated phosphoprotein 2): (TS20, RNA in situ) PMID:35831953
- Slc4a4 (solute carrier family 4 (anion exchanger), member 4): (TS20, RNA in situ) PMID:35831953
- Tfap2b (transcription factor AP-2 beta): (TS20, RNA in situ) PMID:35831953
- Tlx1 (T cell leukemia, homeobox 1): (TS20, RNA in situ) PMID:35831953
- Unc5c (unc-5 netrin receptor C): (TS20, RNA in situ) PMID:35831953
